Organism: Caenorhabditis elegans
Source: WormBase anatomy annotations

Genes expressed here (1):
- lin-29 (C2H2-type domain-containing protein;Zinc finger transcription factor lin-29): WBPaper00003403

Structure: B.arapa
post-embryonic cell of pedigree B.arapa
Identifier: WBbt:0007062
Parent terms: is a post-embryonic cell
